GO0009396 folic acid containing compound biosynthetic process
Homo sapiens, miEAA, miRWalk GO mature

microRNAs (21):
- hsa-miR-124-3p
- hsa-miR-92a-3p
- hsa-miR-30e-5p
- hsa-miR-16-5p
- hsa-miR-887-3p
- hsa-miR-193b-3p
- hsa-miR-155-5p
- hsa-miR-877-5p
- hsa-miR-324-5p
- hsa-miR-421
- hsa-miR-615-3p
- hsa-let-7a-5p
- hsa-miR-744-5p
- hsa-miR-29c-3p
- hsa-miR-106b-5p
- hsa-miR-17-3p
- hsa-miR-26b-5p
- hsa-miR-484
- hsa-miR-30d-5p
- hsa-miR-1-3p
- hsa-miR-96-5p
